phosphatidylinositol biosynthetic process (GO:0006661)
Homo sapiens, miEAA, GO Annotations indirect mature

microRNAs (764):
hsa-miR-6733-5p, hsa-miR-1200, hsa-miR-26b-3p, hsa-miR-7977, hsa-miR-512-5p, hsa-miR-548ar-5p, hsa-miR-6744-3p, hsa-miR-616-5p, hsa-miR-141-3p, hsa-miR-3689b-3p, hsa-miR-377-3p, hsa-miR-107, hsa-miR-149-3p, hsa-miR-450a-1-3p, hsa-miR-7162-3p, hsa-miR-505-5p, hsa-miR-4492, hsa-miR-921, hsa-miR-1827, hsa-miR-548as-5p, hsa-miR-1255b-2-3p, hsa-miR-4438, hsa-miR-1-3p, hsa-miR-520a-5p, hsa-miR-29c-3p,
hsa-miR-548aq-3p, hsa-miR-526b-3p, hsa-miR-3136-5p, hsa-miR-181b-5p, hsa-miR-409-3p, hsa-miR-6788-5p, hsa-miR-6813-3p, hsa-miR-6516-5p, hsa-miR-1260a, hsa-miR-219a-1-3p, hsa-miR-328-3p, hsa-miR-8079, hsa-miR-130a-5p, hsa-miR-607, hsa-miR-5692b, hsa-miR-421, hsa-miR-3611, hsa-miR-718, hsa-miR-6741-3p, hsa-miR-20b-5p, hsa-miR-331-3p, hsa-miR-30c-1-3p, hsa-miR-182-5p, hsa-miR-6872-5p, hsa-miR-223-3p,
hsa-miR-4324, hsa-miR-504-3p, hsa-miR-6865-3p, hsa-miR-6768-5p, hsa-miR-1199-5p, hsa-miR-208b-5p, hsa-miR-186-3p, hsa-miR-1197, hsa-miR-371a-5p, hsa-miR-4664-5p, hsa-miR-3529-3p, hsa-miR-1304-3p, hsa-miR-130b-3p, hsa-miR-4791, hsa-miR-1226-3p, hsa-miR-106b-3p, hsa-miR-7974, hsa-miR-5688, hsa-miR-195-3p, hsa-miR-8086, hsa-miR-1233-5p, hsa-miR-4703-3p, hsa-miR-4728-5p, hsa-miR-26a-5p, hsa-miR-4695-5p,
hsa-miR-708-3p, hsa-miR-4659b-5p, hsa-miR-3934-5p, hsa-miR-128-3p, hsa-miR-2467-3p, hsa-miR-185-3p, hsa-miR-4725-3p, hsa-miR-6747-5p, hsa-miR-4458, hsa-miR-4659a-5p, hsa-miR-5705, hsa-miR-8062, hsa-miR-300, hsa-miR-3667-3p, hsa-miR-519a-3p, hsa-miR-6827-3p, hsa-miR-4747-5p, hsa-miR-3201, hsa-miR-21-3p, hsa-miR-4420, hsa-miR-324-5p, hsa-miR-450b-5p, hsa-miR-3666, hsa-miR-6838-3p, hsa-miR-6848-3p,
hsa-miR-3927-3p, hsa-miR-608, hsa-miR-6884-3p, hsa-miR-665, hsa-miR-191-5p, hsa-miR-181a-5p, hsa-miR-559, hsa-miR-943, hsa-miR-671-3p, hsa-miR-3941, hsa-miR-301b-3p, hsa-miR-548ay-5p, hsa-miR-3192-3p, hsa-miR-506-5p, hsa-miR-486-5p, hsa-miR-302a-3p, hsa-miR-3935, hsa-miR-21-5p, hsa-miR-6751-3p, hsa-miR-1245a, hsa-miR-378a-5p, hsa-miR-6862-5p, hsa-miR-4516, hsa-miR-302b-3p, hsa-miR-4731-5p,
hsa-miR-4433a-3p, hsa-miR-144-3p, hsa-miR-6866-5p, hsa-miR-3910, hsa-miR-652-5p, hsa-miR-1306-5p, hsa-miR-6790-3p, hsa-miR-3689c, hsa-miR-382-5p, hsa-miR-183-5p, hsa-miR-8066, hsa-miR-6875-5p, hsa-miR-204-5p, hsa-miR-4711-5p, hsa-let-7g-5p, hsa-miR-466, hsa-miR-7107-5p, hsa-miR-3127-5p, hsa-miR-6504-3p, hsa-miR-3664-3p, hsa-miR-548aj-3p, hsa-miR-6881-3p, hsa-miR-222-3p, hsa-miR-100-5p, hsa-miR-30c-2-3p,
hsa-miR-744-5p, hsa-miR-96-5p, hsa-miR-5089-5p, hsa-miR-30c-5p, hsa-miR-301a-5p, hsa-miR-1295b-5p, hsa-miR-454-3p, hsa-miR-6515-5p, hsa-miR-520h, hsa-miR-95-5p, hsa-miR-1184, hsa-miR-575, hsa-miR-369-3p, hsa-miR-6737-5p, hsa-miR-548o-5p, hsa-miR-383-5p, hsa-miR-6514-3p, hsa-miR-3937, hsa-miR-6780a-5p, hsa-miR-217-5p, hsa-miR-5690, hsa-miR-23a-3p, hsa-miR-508-3p, hsa-miR-6826-5p, hsa-miR-130a-3p,
hsa-miR-26b-5p, hsa-miR-765, hsa-miR-4685-3p, hsa-miR-496, hsa-miR-6722-5p, hsa-miR-142-3p, hsa-miR-670-3p, hsa-miR-6515-3p, hsa-miR-4766-5p, hsa-miR-124-5p, hsa-miR-208a-5p, hsa-miR-4257, hsa-miR-7150, hsa-miR-148b-3p, hsa-miR-6748-3p, hsa-miR-92a-2-5p, hsa-miR-6717-5p, hsa-miR-548ad-5p, hsa-miR-4436a, hsa-miR-4722-3p, hsa-miR-6883-5p, hsa-miR-548ak, hsa-let-7c-5p, hsa-miR-184, hsa-miR-3202,
hsa-miR-6807-5p, hsa-miR-4694-3p, hsa-miR-4667-3p, hsa-miR-216b-3p, hsa-miR-4713-5p, hsa-miR-4500, hsa-miR-5000-3p, hsa-miR-6853-3p, hsa-miR-548bb-5p, hsa-miR-4755-3p, hsa-miR-769-3p, hsa-miR-381-3p, hsa-miR-7106-5p, hsa-miR-323b-5p, hsa-miR-6783-5p, hsa-miR-4659a-3p, hsa-miR-376b-3p, hsa-miR-485-5p, hsa-miR-425-5p, hsa-miR-19a-3p, hsa-miR-1249-5p, hsa-miR-3915, hsa-miR-6882-5p, hsa-miR-7973, hsa-miR-548x-3p,
hsa-miR-6840-3p, hsa-miR-548g-5p, hsa-miR-494-5p, hsa-miR-376a-3p, hsa-miR-365a-3p, hsa-miR-6888-3p, hsa-miR-4799-5p, hsa-miR-10b-5p, hsa-miR-3691-3p, hsa-miR-4753-5p, hsa-miR-6513-3p, hsa-miR-27a-3p, hsa-miR-497-5p, hsa-miR-511-5p, hsa-miR-7854-3p, hsa-miR-629-3p, hsa-miR-5683, hsa-let-7d-5p, hsa-miR-25-3p, hsa-miR-4670-3p, hsa-miR-199a-5p, hsa-miR-6728-3p, hsa-miR-193a-3p, hsa-miR-4291, hsa-miR-125a-3p,
hsa-miR-545-3p, hsa-miR-8485, hsa-miR-6727-5p, hsa-miR-6876-5p, hsa-miR-6878-3p, hsa-miR-520g-3p, hsa-miR-548aq-5p, hsa-miR-136-5p, hsa-miR-320a-3p, hsa-miR-6746-5p, hsa-miR-6852-5p, hsa-miR-548w, hsa-miR-4768-5p, hsa-miR-498-5p, hsa-miR-642a-5p, hsa-miR-544b, hsa-miR-4297, hsa-miR-200b-3p, hsa-miR-3614-5p, hsa-miR-17-5p, hsa-miR-5787, hsa-miR-3148, hsa-miR-6842-3p, hsa-miR-125b-5p, hsa-miR-548j-5p,
hsa-miR-4779, hsa-miR-1273h-5p, hsa-miR-92b-3p, hsa-miR-302d-3p, hsa-miR-7160-5p, hsa-miR-29a-3p, hsa-miR-374b-5p, hsa-miR-3183, hsa-miR-6858-3p, hsa-miR-4524b-5p, hsa-miR-3940-5p, hsa-miR-5004-5p, hsa-miR-5703, hsa-miR-939-3p, hsa-miR-4739, hsa-miR-495-3p, hsa-miR-1249-3p, hsa-miR-510-5p, hsa-miR-4430, hsa-miR-1468-3p, hsa-miR-199b-3p, hsa-miR-140-5p, hsa-miR-152-5p, hsa-miR-6799-5p, hsa-miR-6501-5p,
hsa-miR-3670, hsa-miR-3129-5p, hsa-miR-6884-5p, hsa-miR-3943, hsa-miR-504-5p, hsa-miR-22-3p, hsa-miR-6769a-5p, hsa-miR-3144-3p, hsa-miR-141-5p, hsa-miR-3151-5p, hsa-miR-221-3p, hsa-miR-6740-3p, hsa-miR-4284, hsa-miR-192-5p, hsa-miR-18a-3p, hsa-miR-5003-3p, hsa-miR-1224-3p, hsa-miR-16-5p, hsa-miR-603, hsa-miR-2276-5p, hsa-miR-889-5p, hsa-miR-4768-3p, hsa-miR-6730-3p, hsa-miR-101-3p, hsa-miR-186-5p,
hsa-miR-6130, hsa-miR-6778-3p, hsa-miR-4776-3p, hsa-miR-3140-3p, hsa-miR-4778-3p, hsa-miR-4462, hsa-miR-6873-3p, hsa-miR-490-3p, hsa-miR-7703, hsa-miR-6127, hsa-miR-556-5p, hsa-miR-6736-3p, hsa-miR-106b-5p, hsa-miR-638, hsa-miR-1305, hsa-miR-4537, hsa-miR-6732-3p, hsa-miR-6785-5p, hsa-miR-7109-3p, hsa-miR-1207-5p, hsa-miR-6847-5p, hsa-miR-135a-5p, hsa-miR-6086, hsa-miR-361-3p, hsa-miR-520a-3p,
hsa-miR-6787-3p, hsa-miR-302a-5p, hsa-miR-4279, hsa-miR-103a-3p, hsa-miR-1910-3p, hsa-miR-615-3p, hsa-miR-548av-3p, hsa-miR-543, hsa-miR-6833-3p, hsa-miR-6768-3p, hsa-miR-887-5p, hsa-miR-5590-5p, hsa-miR-1307-3p, hsa-miR-19b-3p, hsa-miR-6847-3p, hsa-miR-4802-3p, hsa-miR-218-1-3p, hsa-miR-520c-3p, hsa-miR-650, hsa-miR-302e, hsa-miR-376a-5p, hsa-miR-548am-5p, hsa-miR-200c-5p, hsa-miR-8053, hsa-miR-548ap-5p,
hsa-miR-548au-5p, hsa-miR-203a-3p, hsa-miR-627-3p, hsa-miR-6726-3p, hsa-miR-3908, hsa-miR-4255, hsa-miR-152-3p, hsa-miR-6780a-3p, hsa-miR-3692-3p, hsa-miR-342-5p, hsa-miR-346, hsa-miR-378a-3p, hsa-miR-548y, hsa-miR-492, hsa-miR-5689, hsa-miR-548ae-5p, hsa-miR-377-5p, hsa-miR-6511a-5p, hsa-miR-4253, hsa-miR-7151-3p, hsa-miR-5196-5p, hsa-miR-373-5p, hsa-miR-548n, hsa-miR-483-3p, hsa-miR-5001-5p,
hsa-miR-6727-3p, hsa-miR-6889-3p, hsa-miR-6845-3p, hsa-miR-4684-5p, hsa-miR-4761-5p, hsa-miR-4756-5p, hsa-miR-374a-5p, hsa-miR-1913, hsa-miR-7114-3p, hsa-miR-383-3p, hsa-miR-4328, hsa-miR-5697, hsa-miR-6129, hsa-miR-181c-3p, hsa-miR-5699-3p, hsa-miR-1236-3p, hsa-miR-3135b, hsa-miR-5695, hsa-miR-4501, hsa-miR-520d-3p, hsa-miR-367-3p, hsa-miR-6838-5p, hsa-miR-29a-5p, hsa-miR-362-3p, hsa-miR-190b-5p,
hsa-miR-3688-5p, hsa-miR-4271, hsa-miR-548a-5p, hsa-miR-92a-1-5p, hsa-miR-6133, hsa-miR-6855-3p, hsa-miR-4659b-3p, hsa-miR-3689d, hsa-miR-127-5p, hsa-miR-6738-5p, hsa-miR-4505, hsa-miR-34a-5p, hsa-miR-3120-5p, hsa-miR-3652, hsa-miR-6769b-3p, hsa-miR-3194-5p, hsa-miR-6779-5p, hsa-miR-519c-3p, hsa-miR-3126-5p, hsa-miR-6809-3p, hsa-miR-1206, hsa-miR-202-3p, hsa-miR-4498, hsa-miR-4510, hsa-miR-519d-3p,
hsa-miR-4651, hsa-miR-130b-5p, hsa-miR-6499-3p, hsa-miR-4469, hsa-miR-4524a-5p, hsa-miR-3689a-3p, hsa-miR-196a-3p, hsa-miR-155-3p, hsa-miR-6742-3p, hsa-let-7f-5p, hsa-miR-20a-3p, hsa-miR-5581-5p, hsa-miR-6739-5p, hsa-miR-548c-5p, hsa-miR-142-5p, hsa-miR-1234-3p, hsa-miR-577, hsa-miR-1251-3p, hsa-miR-5189-3p, hsa-miR-3151-3p, hsa-miR-1225-3p, hsa-miR-548bb-3p, hsa-miR-548ae-3p, hsa-miR-509-5p, hsa-miR-23b-3p,
hsa-miR-6849-3p, hsa-miR-4272, hsa-miR-494-3p, hsa-miR-181b-2-3p, hsa-miR-4723-3p, hsa-miR-520b-3p, hsa-miR-98-5p, hsa-miR-4252, hsa-miR-215-5p, hsa-miR-4636, hsa-miR-4638-5p, hsa-miR-4787-5p, hsa-miR-589-5p, hsa-miR-26a-2-3p, hsa-miR-6780b-5p, hsa-miR-373-3p, hsa-miR-1972, hsa-miR-6509-5p, hsa-miR-4707-3p, hsa-miR-1180-5p, hsa-miR-7154-3p, hsa-miR-339-3p, hsa-miR-32-5p, hsa-miR-1250-3p, hsa-miR-15a-5p,
hsa-miR-6892-3p, hsa-miR-6832-3p, hsa-miR-4423-5p, hsa-miR-671-5p, hsa-miR-7156-3p, hsa-miR-6843-3p, hsa-miR-211-5p, hsa-miR-548ac, hsa-miR-4433b-5p, hsa-miR-524-5p, hsa-miR-1185-2-3p, hsa-miR-5589-5p, hsa-miR-4287, hsa-miR-1321, hsa-miR-30b-3p, hsa-miR-325, hsa-miR-93-3p, hsa-miR-3671, hsa-miR-6851-5p, hsa-miR-4736, hsa-miR-153-3p, hsa-miR-3124-3p, hsa-miR-548h-5p, hsa-miR-6716-5p, hsa-miR-4643,
hsa-miR-548aj-5p, hsa-miR-744-3p, hsa-miR-1276, hsa-miR-6875-3p, hsa-miR-544a, hsa-miR-6821-3p, hsa-miR-764, hsa-miR-548as-3p, hsa-miR-5001-3p, hsa-miR-199a-3p, hsa-let-7a-5p, hsa-miR-99a-5p, hsa-miR-222-5p, hsa-miR-6871-5p, hsa-miR-1287-5p, hsa-miR-5589-3p, hsa-miR-363-3p, hsa-miR-5194, hsa-miR-216a-5p, hsa-miR-195-5p, hsa-miR-6074, hsa-miR-6769b-5p, hsa-miR-7853-5p, hsa-miR-548d-3p, hsa-miR-548i,
hsa-miR-582-5p, hsa-miR-562, hsa-miR-1912-3p, hsa-miR-4454, hsa-miR-4717-3p, hsa-miR-29b-3p, hsa-miR-4722-5p, hsa-miR-518a-5p, hsa-miR-509-3-5p, hsa-miR-4763-3p, hsa-miR-1470, hsa-miR-512-3p, hsa-miR-548ab, hsa-miR-4267, hsa-miR-548d-5p, hsa-miR-506-3p, hsa-miR-1914-3p, hsa-miR-155-5p, hsa-miR-4421, hsa-miR-4434, hsa-miR-7856-5p, hsa-miR-6890-3p, hsa-miR-205-3p, hsa-miR-4418, hsa-miR-548aw,
hsa-miR-106a-3p, hsa-miR-105-5p, hsa-miR-150-5p, hsa-miR-3606-5p, hsa-miR-302f, hsa-miR-3928-3p, hsa-miR-122-5p, hsa-miR-888-3p, hsa-miR-1976, hsa-miR-548h-3p, hsa-miR-92a-3p, hsa-miR-548z, hsa-miR-4676-5p, hsa-miR-619-5p, hsa-miR-30d-5p, hsa-miR-4513, hsa-miR-6134, hsa-miR-34a-3p, hsa-miR-423-5p, hsa-miR-8073, hsa-miR-410-3p, hsa-miR-17-3p, hsa-miR-3686, hsa-miR-410-5p, hsa-miR-548x-5p,
hsa-miR-335-5p, hsa-miR-4489, hsa-miR-4753-3p, hsa-miR-936, hsa-miR-4325, hsa-miR-4668-5p, hsa-miR-7152-5p, hsa-miR-455-3p, hsa-miR-6844, hsa-miR-4295, hsa-miR-103a-2-5p, hsa-miR-3128, hsa-miR-7111-3p, hsa-miR-4507, hsa-miR-425-3p, hsa-miR-548c-3p, hsa-miR-7848-3p, hsa-miR-3913-5p, hsa-miR-1260b, hsa-miR-762, hsa-miR-6752-3p, hsa-miR-6506-5p, hsa-miR-214-5p, hsa-miR-181b-3p, hsa-miR-3674,
hsa-miR-451b, hsa-miR-6821-5p, hsa-miR-221-5p, hsa-miR-432-5p, hsa-miR-302c-3p, hsa-miR-181c-5p, hsa-miR-4478, hsa-miR-3977, hsa-miR-329-3p, hsa-miR-4531, hsa-miR-1271-5p, hsa-miR-26a-1-3p, hsa-miR-892c-5p, hsa-miR-20a-5p, hsa-miR-542-3p, hsa-miR-6894-5p, hsa-miR-6873-5p, hsa-miR-3612, hsa-miR-132-3p, hsa-miR-6815-3p, hsa-miR-6830-3p, hsa-miR-1288-5p, hsa-miR-525-5p, hsa-miR-370-5p, hsa-miR-4283,
hsa-miR-6808-3p, hsa-miR-6084, hsa-miR-212-5p, hsa-miR-296-3p, hsa-miR-4757-5p, hsa-miR-4680-3p, hsa-miR-193b-3p, hsa-miR-326, hsa-miR-548l, hsa-miR-6890-5p, hsa-miR-9-5p, hsa-miR-4310, hsa-miR-600, hsa-miR-548am-3p, hsa-miR-3179, hsa-miR-15b-5p, hsa-miR-7110-3p, hsa-miR-218-5p, hsa-let-7e-5p, hsa-miR-4452, hsa-miR-6747-3p, hsa-miR-3658, hsa-miR-371b-5p, hsa-miR-429, hsa-miR-1294,
hsa-miR-93-5p, hsa-miR-372-3p, hsa-miR-1301-3p, hsa-miR-548q, hsa-miR-646, hsa-miR-4789-3p, hsa-miR-503-5p, hsa-miR-4710, hsa-miR-6512-5p, hsa-miR-4772-3p, hsa-miR-518c-3p, hsa-miR-6513-5p, hsa-miR-205-5p, hsa-miR-4540, hsa-miR-10a-5p, hsa-miR-4476, hsa-miR-6867-3p, hsa-miR-2278, hsa-miR-484, hsa-miR-520e-3p, hsa-miR-6771-5p, hsa-miR-18a-5p, hsa-miR-593-5p, hsa-miR-200a-3p, hsa-miR-6831-5p,
hsa-miR-214-3p, hsa-miR-7108-3p, hsa-miR-548p, hsa-miR-3153, hsa-miR-595, hsa-miR-548ax, hsa-miR-301a-3p, hsa-miR-548ah-3p, hsa-miR-548f-5p, hsa-miR-891a-3p, hsa-miR-1284, hsa-miR-5692c, hsa-miR-324-3p, hsa-miR-135b-5p, hsa-miR-4762-3p, hsa-miR-145-5p, hsa-miR-4439, hsa-miR-3973, hsa-miR-6778-5p, hsa-miR-759, hsa-miR-3122, hsa-let-7b-5p, hsa-miR-27b-3p, hsa-miR-340-3p, hsa-miR-877-3p,
hsa-miR-6797-5p, hsa-miR-6812-5p, hsa-miR-3929, hsa-miR-548b-5p, hsa-miR-6817-3p, hsa-miR-6500-3p, hsa-miR-510-3p, hsa-miR-6793-5p, hsa-miR-7-1-3p, hsa-miR-548j-3p, hsa-miR-3714, hsa-miR-8065, hsa-miR-7157-5p, hsa-miR-124-3p, hsa-miR-7113-3p, hsa-miR-1229-3p, hsa-miR-6783-3p, hsa-miR-4729, hsa-miR-6771-3p, hsa-miR-6811-3p, hsa-miR-520d-5p, hsa-miR-7-2-3p, hsa-miR-1343-3p, hsa-miR-660-3p, hsa-let-7i-5p,
hsa-miR-200a-5p, hsa-miR-3945, hsa-miR-877-5p, hsa-miR-6857-3p, hsa-miR-6819-5p, hsa-miR-3188, hsa-miR-4646-3p, hsa-miR-3613-3p, hsa-miR-24-3p, hsa-miR-200c-3p, hsa-miR-424-5p, hsa-miR-4653-3p, hsa-miR-372-5p, hsa-miR-106a-5p
